# neoplasm-proteins

Organism: Homo sapiens
Source: Harmonizome dataset Phosphosite Textmining Biological Term Annotations
Set type: biological term
Association: protein-biological term associations by occurrence of biological term in abstracts of publications describing phosphosite on protein
Measurement: association by text-mining

Genes (190):
PAK1 NPM1 DAXX PGAP3 MMP14 SH3KBP1 PAK2 NFATC2 HSPB1 MPZ NBN TTC5 BCL2 PTEN TFRC RALA RAD17 FABP3 EEF1A2 PTK6 BCL2L11 HSF1 FOXO1 PTTG2 MAPK14
MMP2 SPI1 RET PTK2B PFKFB2 TPD52 STAT5A EIF4E BLM PML MAGEA11 MEN1 CBX3 H3-3A CTTN CFL1 MYL12B EGFR ZBTB17 BCAM MCL1 KRT8 FADD SRC CDK2
ARHGAP5 AKT1 EZR CDK1 CTNNB1 H3C1 ATIC RELA TAL1 ELAVL1 CHUK RIN1 SMAD3 NME1 PDPK1 ATXN1 GSK3A KHDRBS1 MAPK3 LASP1 STARD10 CDK5 MAPK1 ITGB3 ID3
ITGB1 ETV1 RACK1 ATM RUNX2 RPS6KA1 MAP3K5 ARAP1 RB1 PGRMC1 CRYAB HMGB1 LIMA1 SSTR2 MAPK9 NFKBIA PTPN11 TAL2 VASP TIAM2 STRAP PCBP1 EIF2S1 STAP2 POLR2A
MAPK8 SDC2 TOPORS RUNX1 PTTG1IP EPAS1 CHN2 PXN STAT3 ALK CDCP1 FHIT CHEK2 UNG PIP4K2A STIM1 INCENP MPL RPS6 CCND1 RPLP2 ORAI1 MTSS1 PDCD5 CDC25C
SHC3 GAB1 FABP4 BMX PRKCD AIMP1 BIRC5 ESR1 AR PITPNM1 HDAC5 CDKN1B DLGAP5 PTTG1 TP53 ZAP70 MYC IER3 STAT5B PGR SHC1 GSK3B FLT3 H2AX BCL10
MKNK1 JUN MAPK7 CDCA8 LGALS3 PTHLH CHEK1 CLIP1 IGF1R PHF8 GCSAM LYL1 NFKB1 TAX1BP1 AURKA CCND3 CARD11 ERBB2 H3-3B PTK2 BCAR1 TIAM1 IKBKB LRATD1 CSF2RB
TMPO EIF4EBP1 S100A11 DOCK1 BTG1 CREB1 PDCD6IP ESPL1 PEBP1 SGK1 NIBAN1 ABCG2 STAT1 FRK HMGA1
